# amylopectin biosynthetic process

Organism: Arabidopsis thaliana
Source: Gene Ontology annotations
Aspect: biological process
Evidence codes: IBA biological aspect of ancestor; IDA direct assay; IEA electronic annotation; IGI genetic interaction; IMP mutant phenotype; TAS traceable author statement

The chemical reactions and pathways resulting in the formation of amylopectin, the (1->4) linked alpha glucose units with alpha-(1->6) linkages.

Genes annotated directly (8):
- DBE1 (debranching enzyme 1): acts upstream of or within, IMP PMID:18815382 | involved in, IEA
- GBSS1 (UDP-Glycosyltransferase superfamily protein): involved in, IBA
- ISA1 (isoamylase 1): acts upstream of or within, IMP PMID:15743447; IMP PMID:18815382 | involved in, IEA
- SBE2.1 (starch branching enzyme 2.1): acts upstream of or within, TAS PMID:8616246 | involved in, IEA
- SBE2.2 (starch branching enzyme 2.2): acts upstream of or within, TAS PMID:8616246 | involved in, IEA
- SS1 (Glycogen/starch synthases, ADP-glucose type): acts upstream of or within, IDA PMID:16045475 | involved in, IBA; IEA
- SS2: involved in, IMP PMID:18811962; IBA; IEA
- SS3: involved in, IGI PMID:18811962; IBA; IEA

Identifier: GO:0010021
Synonyms: amylopectin anabolism; amylopectin biosynthesis; amylopectin formation; amylopectin synthesis
Parent terms: is a macromolecule biosynthetic process; is a carbohydrate derivative biosynthetic process; is a amylopectin metabolic process
